Organism: Homo sapiens
Source: Enrichr library Rummagene kinases
Set type: gene sets mined from supplementary tables of open-access papers
Resource: https://rummagene.com/

Genes (73):
A2M, ALOX5, BMPER, BRCA2, CCL2, CD200, CD34, CEACAM1, CEACAM5, CEACAM6, CEACAM7, CLVS1, COL15A1, COL3A1, COL6A3, CTSC, CXCL10, CXCL12, DYSF, EFR3B, EMCN, FAM167B, G0S2, GASK1B, GBP1,
GBP2, GBP3, GNA14, GNG7, GPAM, GRXCR2, HMCN1, ICAM1, IDO1, IFIT2, IL33, IRAK2, KITLG, LDB2, LPCAT4, LRP1, LY96, MEOX1, NRXN1, OPCML, PKNOX2, PKP4, PRCP, PSG1, PSG3,
PSG4, PSG6, PSG7, PSG8, PSG9, RAB30, RASGRP3, REEP2, RUNX1, SELE, SESN3, SLC6A6, SREBF1, STEAP1, STEAP1B, TLL1, TM4SF1, TMEM108, TMEM26, TNC, TNFSF10, VCAM1, ZNF608

Gene set: PMC9528698-NIHMS1835045-supplement-Supp Table 33.Xlsx-Control TTN-Gene TTN
Study: PMC9528698
